# epidermis morphogenesis (GO:0048730)

Organism: Caenorhabditis elegans
Source: WormEnrichr library GO Biological Process AutoRIF
Set type: genes linked to the term through PubMed papers that mention both

Genes (150):
abi-1 ajm-1 ani-1 aptf-2 aptf-4 ark-1 bar-1 bli-1 blmp-1 bus-8 catp-1 cdc-42 cdc-73 cdh-3 ced-10 ceh-13 che-14 cima-1 cog-1 ctr-9 daf-12 daf-16 daf-18 dex-1 die-1
dlg-1 dpy-18 dpy-19 dre-1 dyn-1 efn-4 egl-20 egl-27 egl-38 egl-5 egl-8 elt-1 elt-3 elt-6 fath-1 fbn-1 fem-2 fem-3 fhod-1 frk-1 hmp-1 hmp-2 hmr-1 ifa-3 ifb-1
itr-1 lag-2 leo-1 let-502 let-60 lig-4 lin-11 lin-12 lin-17 lin-18 lin-22 lin-26 lin-29 lin-39 lin-42 lin-44 lip-1 lrp-1 mab-20 mab-21 mab-5 max-2 mec-8 mel-11 mlt-10
mlt-2 mlt-3 mlt-4 mua-6 mup-4 nekl-2 nekl-3 nhr-23 nhr-25 noca-1 pafo-1 pak-1 pat-12 pax-2 peel-1 plc-3 plx-1 plx-2 ptp-3 ptrn-1 pxn-1 pxn-2 rdy-2 ref-2 rga-2
rhgf-2 rho-1 rol-6 rtfo-1 sax-3 sax-7 sdn-1 sfa-1 sid-3 slt-1 sma-1 smo-1 smp-1 smp-2 soap-1 spe-5 spon-1 suro-1 sym-3 sym-4 ten-1 toca-1 toca-2 tra-2 trd-1
ulp-1 ulp-2 unc-115 unc-119 unc-34 unc-40 unc-5 unc-6 unc-73 unc-94 unc-95 vab-1 vab-10 vab-19 vab-2 vab-23 vab-3 vab-9 vha-12 vha-5 wsp-1 wve-1 zeel-1 zen-4 zyg-11
